Organism: Homo sapiens
Source: Harmonizome dataset GO Biological Process Annotations 2023
Set type: biological process
Association: gene-biological process associations from curated gene annotations
Measurement: association by literature curation

Genes (19):
- AKT1 (AKT serine/threonine kinase 1)
- ARRB2 (arrestin beta 2)
- CHRNA3 (cholinergic receptor nicotinic alpha 3 subunit)
- DRD2 (dopamine receptor D2)
- FOXM1 (forkhead box M1)
- GRID2 (glutamate ionotropic receptor delta type subunit 2)
- GRIN1 (glutamate ionotropic receptor NMDA type subunit 1)
- GRIN2A (glutamate ionotropic receptor NMDA type subunit 2A)
- GRIN2B (glutamate ionotropic receptor NMDA type subunit 2B)
- GRIN2C (glutamate ionotropic receptor NMDA type subunit 2C)
- GRIN2D (glutamate ionotropic receptor NMDA type subunit 2D)
- GSK3A (glycogen synthase kinase 3 alpha)
- GSK3B (glycogen synthase kinase 3 beta)
- LRRK2 (leucine rich repeat kinase 2)
- MAPK8IP2 (mitogen-activated protein kinase 8 interacting protein 2)
- MEF2C (myocyte enhancer factor 2C)
- NPAS4 (neuronal PAS domain protein 4)
- NPFF (neuropeptide FF-amide peptide precursor)
- RAB3GAP1 (RAB3 GTPase activating protein catalytic subunit 1)

Gene list: excitatory postsynaptic potential
Any process that modulates the establishment or extent of the excitatory postsynaptic potential (EPSP) which is a temporary increase in postsynaptic potential due to the flow of positively charged ions into the postsynaptic cell. The flow of ions that causes an EPSP is an excitatory postsynaptic current (EPSC) and makes it easier for the neuron to fire an action potential. (Gene Ontology, GO_0060079)
Link: http://amigo.geneontology.org/amigo/term/GO_0060079
